Organism: Homo sapiens
Source: Probes & Drugs

Targets (4):
- GYRA: inhibitor; drug target
- PARC: inhibitor
- GYRB: inhibitor; drug target
- LMNA (lamin A/C): biochemical pActivity 4.9

Compound: PRULIFLOXACIN
